vesicle cytoskeletal trafficking
Homo sapiens, Harmonizome dataset GO Biological Process Annotations 2025

Link: http://amigo.geneontology.org/amigo/term/GO:0099518
Set type: biological process
Association: gene-biological process associations from curated gene annotations
Measurement: association by literature curation

Genes (26):
ACTN4, BICDL1, BICDL2, CCDC186, CDR2L, CLN3, DYNC1I1, F8A1, FBXW11, FNBP1L, HAP1, KIF16B, KIF1A, KIF5B, MYO5A, NDE1, NDEL1, PAFAH1B1, PPFIA2, RAB1A, SLC6A4, SYT4, TANC2, TRAK1, TRAK2,
WASL
